Organism: Rattus norvegicus
Source: Rat Genome Database disease ontology annotations
Evidence codes: ISO sequence orthology

Genes annotated directly (2):
- Sh3bp2 (SH3-domain binding protein 2): ISO from CTD; ISO from ClinVar PMID:11381256
- Rit1 (Ras-like without CAAX 1): ISO from ClinVar PMID:28492532

Disease: cherubism
A bone resorption disease characterized by replacement of bone in the jaws with fibrous tissue leading to facial swelling.
Identifier: DOID:0070648
Synonyms: familial benign giant-cell tumor of the jaw; familial fibrous dysplasia of jaw; familial multilocular cystic disease of the jaws; fibrous dysplasia of jaw
Parent terms: is a bone resorption disease; is a Jaw Diseases; is a Maxillofacial Abnormalities; is a Fibrous Dysplasia of Bone
Child terms with annotated genes: cherubism 1 (1)
